pseudohypoparathyroidism
Homo sapiens, Rat Genome Database disease ontology annotations

A metal metabolism disorder that is characterized by end-organ resistance to parathyroid hormone and/or a constellation of symptoms collectively termed Albright’s hereditary osteodystrophy, which include shortening and widening of long bones located in the hand or located in the foot along with short stature, obesity, and rounded face.

Identifier: DOID:4184
Synonyms: PHP
Parent terms: is a calcium metabolism disease; is a metal metabolism disorder; is a Metabolic Bone Diseases
Child terms with annotated genes: pseudohypoparathyroidism type 1C (1); pseudohypoparathyroidism type 1A (2); pseudohypoparathyroidism type 1B (4); pseudopseudohypoparathyroidism (1)
Evidence codes: EXP inferred from experiment; IAGP association of genotype and phenotype; IDA direct assay; ISS sequence or structural similarity

Genes annotated directly (3):
- GNAS (GNAS complex locus): EXP from CTD PMID:17299070; IAGP PMID:10487696; IAGP from ClinVar PMID:11784876; 9 more
- PTH1R (parathyroid hormone 1 receptor): IAGP from ClinVar PMID:25741868
- GNAS-AS1 (GNAS antisense RNA 1): ISS from MouseDO

Further genes annotated to more specific terms (3):
GHSR, PTHLH, STX16
